GO term: osteoblast fate commitment
Species: Mus musculus
Database: Gene Ontology annotations
Description: The commitment of mesenchymal cells to the specific cell fate of an osteoblast. An osteoblast is a bone-forming cell which secretes an extracellular matrix. Hydroxyapatite crystals are then deposited into the matrix to form bone.
Identifier: GO:0002051
Parent terms: is a cell fate commitment; part of osteoblast differentiation
Aspect: biological process
Evidence codes: IGI genetic interaction; IMP mutant phenotype; NAS non-traceable author statement

Genes annotated directly (6):
- Sh3pxd2b (SH3 and PX domains 2B): involved in, IMP PMID:27711054
- Men1 (multiple endocrine neoplasia 1): acts upstream of or within, IGI with Smad1 PMID:15150273; IGI with Smad5 PMID:15150273; IGI with Runx2 PMID:15150273
- Runx2 (runt related transcription factor 2): acts upstream of or within, IGI with Men1 PMID:15150273
- Smad5 (SMAD family member 5): acts upstream of or within, IGI with Men1 PMID:15150273
- Smad1 (SMAD family member 1): acts upstream of or within, IGI with Men1 PMID:15150273
- Notch1 (notch 1): involved in, NAS PMID:16025100
